Compound: CHEMBL301624
Species: Homo sapiens
Database: Probes & Drugs

Targets (6):
- AKR1B1 (aldo-keto reductase family 1 member B): biochemical pActivity 5.19
- ALOX5 (arachidonate 5-lipoxygenase): biochemical pActivity 5.7
- PARP1 (poly(ADP-ribose) polymerase 1): biochemical pActivity 5.12
- POLH (DNA polymerase eta): biochemical pActivity 4.57
- TNKS (tankyrase): biochemical pActivity 6.2
- TNKS2 (tankyrase 2): biochemical pActivity 6.06
